Pentetic acid
Homo sapiens, DSigDB

Evidence: ChEMBL activity

Targets (1):
- KDM4E (lysine demethylase 4E): Potency 6309.6 nM
